NKX1-2 (NK1 homeobox 2)
Homo sapiens, ChEA3 tissue library, lung

Content: genes co-expressed with the factor in samples of this tissue

Co-expressed genes (300):
OAT PCDHB17P SPINT1 SLC16A3 HOMER2P1 PCDHB6 EIF4A1P12 LRP5 CRABP2 HTR2C HS6ST2 RCC2 SLC39A1 AC126544.4 AC009237.11 AC018696.1 FGF19 MB AC005077.14 RP11-565P22.6 RP11-21I4.3 LINC03040 SAPCD2 OR56A1 AC012501.3
KLHL5 ESRP1 MAEL RAI1 ADGRF1 TTC9 ACP6 OR51B4 SEMA4B PDP1 BP-2171C21.6 OR56A3 BP-2171C21.5 MAGEA8 RP11-715L17.1 TNFAIP2 RP11-754I20.1 RNF17 PRMT5 BSPRY PCDHA2 APOOP2 ADAM15 COX7B2 EVPL
ILF2 VPS72 PTPRH LLNLF-191C12.1 GRIN1 DHRS2 RP11-20I20.1 SREBF1 PGAM1P7 FMR1NB ADGRG1 PCDHA3 RP11-263F14.3 MAP3K9 GALNT7 ZNF687 GTF2IP6 ENSA NXF2 EPN3 PAGE5 RP11-167P23.4 PSMB4 PROM2 AC009237.2
RBBP8NL LTBP3 EEF1A2 GOLM1 RP11-72M10.4 FASN RP13-347D8.1 EDC3 RAC1P9 HNRNPDLP4 NPBWR1 RARG RP11-344E13.1 ARL2BPP4 MST1R GAPDHP22 HDGF MOCS1P1 WDR45B CTBP2P7 RP11-88I21.1 GAGE13 UBE2O FER1L4 SPTBN2
ZNF733P ACTG1 SLC25A15P4 OR6L1P SETDB1 MRPL9 AF186192.5 APH1A PCDHGA2 MTA1 CNTNAP4 NOP9 CDH3 RP11-78F17.3 PIP5K1A CAB39 PAK6 PANX3 PYCR1 RPL8 TDRKH OTUB2 IGHVIII-38-1 GANAB TARS2
LOC102724560 AL662852.1 AL929561.1 BX248413.1 CR388407.1 CR547123.1 CR933783.1 RP11-496I2.7 SMC1B ARL14EPL BAZ1A CSH2 TRAF7 TPCN1 MROH6 RP11-341D18.5 FOXRED2 ZNF512B SNX6 BRMS1L AC027612.4 AJUBA NIPSNAP1 KCNQ5 RP13-685P2.7
LRATD2 CTBP2P1 RHPN1 UBQLN4 CU104787.1 AC109829.1 SMARCD2 RUMY4 GPR107 ISCA1P4 EEF1G PSMD4 ATP8B3 OR8A1 VCX3B SNX18P24 RP13-254B10.1 SHB DLG3 TTLL12 CTC-490E21.13 ENTR1 VN1R85P RPL12 CACNA1H
SMAD3 PRSS22 BCL9 PAX9 OR8Q1P MAL2 PI4KB PCDHB8 SYCE1 SACK1H CANT1 S100A16 SORD CPHL1P TUFMP1 DENND4B SUPT16H SHBG SPMIP9 SCRIB RP11-19P22.10 CIB3 CHMP4C CGN RP11-589M2.1
GUCA1B EPB41L4B CLDN12 GRHL2 TRAF4 PPFIA3 LRRC8A LYPLA2 PCDHA14 CBY2 RPRM NELFB TARS1 MTCO2P32 FBXO41 SRP54 TUFT1 EIF3H FOXK2 AGRN FOXR2 VCX3A LAMA5 FBXO36P1 LYSMD1
CDC50B DSCR8 TMEM156 AC006115.6 RNF212 DCAF7 CKB S100A13 TCAM1P AC006262.11 DVL1 TSSK5P RP3-344J20.3 TPT1P13 FOXA1 FAM120A BMF PSMA6 PCDHA11 KRT78 RP11-271K11.1 CTTN OR2B4P OR2H1 C15orf62
RAB25 DHX40 TMPRSS11E DUS1L EPCAM LY6K BAGE5 VARS1 BCR CYB561 TACC3 AC013410.2 RP11-757F18.3 CDC42BPG CHD4 PCDHA8 KLK4 GALNT6 NHSL3 NIBAN2 CYSRT1 GOLPH3L AC008746.5 VN2R19P KRT80
PTPA IPO4 DRC10 RAD23B GART SNRNP200 MAGEA2 CD109 IGHVIII-44 PEG10 SNX27 DHX15 CERS2 MUC20P1 AP1M2 JTB FTSJ3 IGHVII-46-1 NR2F6 RP1-4G17.5 DDOST CSAG1 CCT5 GCNT1 USP24P1
